Organism: Caenorhabditis elegans
Source: WormEnrichr library Anatomic Associations WormBase 2018
Set type: genes associated with an anatomical structure

Genes (25):
tba-9 unc-33 aakg-4 mir-235 aak-2 unc-53 grl-12 adt-2 daf-6 nas-37 F44A2.3 ztf-16 dpy-31 snf-12 mab-31 ZK792.4 hlh-29 gon-14 tbb-4 lite-1 itr-1 ant-1.4 wrt-6 alr-1 rig-1

Set: amphid socket cell(WBbt:0008379)
